Organism: Homo sapiens
Source: miEAA, NPInter mature

microRNAs (9):
hsa-miR-1290, hsa-miR-1291, hsa-miR-1323, hsa-miR-224-3p, hsa-miR-3125, hsa-miR-548u, hsa-miR-579-3p, hsa-miR-744-3p, hsa-miR-921

microRNA set: ATP5S
